increased phosphatidylinositol-4-phosphate level in plasma membrane
Schizosaccharomyces pombe, PomBase single-locus phenotype annotations

A cell phenotype observed in the vegetative growth phase of the life cycle in which the amount of phosphatidylinositol-4-phosphate measured in the plasma membrane is higher than normal.

Identifier: FYPO:0008330
Parent terms: is a increased phospholipid level; is a altered level of substance in plasma membrane

Genes whose perturbation gives this phenotype (2):
- pik1 (1-phosphatidylinositol 4-kinase Pik1): pik1+ (wild_type, Ectopic, microscopy) PMID:39540318
- pps1 (CDP-diacylglycerol-serine O-phosphatidyltransferase Pps1): pps1delta (deletion, Particle size and count assay) PMID:39110593
